increased size of the head
Xenopus laevis, Xenbase phenotype annotations

An increase in the size of the head.

Identifier: XPO:0103381
Synonyms: enlarged head

Genes whose perturbation gives this phenotype (22):
- pkdcc.2.S (protein kinase domain containing, cytoplasmic S homeolog): mRNA injection PMID:27016259
- dkk1.S (dickkopf WNT signaling pathway inhibitor 1 S homeolog): mRNA injection PMID:18981481; mRNA injection PMID:38968117
- pnhd.S (pinhead S homeolog): mRNA injection PMID:14745953
- pkdcc.S (protein kinase domain containing, cytoplasmic, gene 1 S homeolog): mRNA injection PMID:27016259
- usp8.L (ubiquitin specific peptidase 8 L homeolog): morpholino injection PMID:32924931
- pnhd.L (pinhead L homeolog): mRNA injection PMID:14745953
- lef1.S (lymphoid enhancer binding factor 1 S homeolog): morpholino injection PMID:16291789
- tmem79.S (transmembrane protein 79 S homeolog): mRNA injection PMID:32924931
- tmem79.L (transmembrane protein 79 L homeolog): mRNA injection PMID:32924931
- dkk1.L (dickkopf WNT signaling pathway inhibitor 1 L homeolog): mRNA injection PMID:18981481; mRNA injection PMID:38968117
- tcf7l1.L (transcription factor 7 like 1 L homeolog): morpholino injection PMID:16291789
- tcf7l1.S (transcription factor 7 like 1 S homeolog): morpholino injection PMID:16291789
- tcf7.S (transcription factor 7 S homeolog): morpholino injection PMID:16291789
- pkdcc.2.L (protein kinase domain containing, cytoplasmic L homeolog): mRNA injection PMID:27016259
- nsd2.L (nuclear receptor binding SET domain protein 2 L homeolog): morpholino injection PMID:31031646
- usp8.S (ubiquitin specific peptidase 8 S homeolog): morpholino injection PMID:32924931
- nog4.S (noggin 4 S homeolog): morpholino injection PMID:26973133
- ctnnb1.L (catenin beta 1 L homeolog): morpholino injection PMID:32924931
- pkdcc.L (protein kinase domain containing, cytoplasmic, gene 1 L homeolog): mRNA injection PMID:27016259
- ctnnb1.S (catenin beta 1 S homeolog): morpholino injection PMID:32924931
- lef1.L (lymphoid enhancer binding factor 1 L homeolog): morpholino injection PMID:16291789
- nog4.L (noggin 4 L homeolog): morpholino injection PMID:26973133
